Organism: Rattus norvegicus
Source: Gene Ontology annotations
Aspect: biological process
Evidence codes: IBA biological aspect of ancestor; IDA direct assay; IEA electronic annotation; IMP mutant phenotype; ISO sequence orthology; ISS sequence or structural similarity

Genes annotated directly (16):
- Bhlha15 (basic helix-loop-helix family, member a15): acts upstream of or within, ISO
- ENSRNOG00000066493: involved in, IEA
- Ghitm (growth hormone inducible transmembrane protein): involved in, ISS; ISO
- Letm1 (leucine zipper and EF-hand containing transmembrane protein 1): involved in, ISS; IBA; ISO
- Letm2 (leucine zipper and EF-hand containing transmembrane protein 2): involved in, IBA
- Mcu: involved in, IDA PMID:16920631; IMP PMID:22425903; IEA; ISO
- Mcub: involved in, ISO
- Mcur1: involved in, ISO
- Micu1: involved in, IEA; ISS; ISO
- Micu2: involved in, IEA; ISS; ISO
- Micu3: involved in, IEA
- Selenon (selenoprotein N): acts upstream of or within, ISO
- Slc25a23 (solute carrier family 25 member 23): involved in, IBA; ISO
- Slc8a3 (solute carrier family 8 member A3): involved in, ISS; IEA; ISO
- Slc8b1 (solute carrier family 8 member B1): acts upstream of or within, ISO | involved in, ISS; IEA; ISO
- Vdac1 (voltage-dependent anion channel 1): involved in, IDA PMID:12438411

Further genes annotated to more specific terms (6):
Afg3l2 Hspa9 Itpr1 Maip1 Opa1 Tmem65

GO term: mitochondrial calcium ion transmembrane transport
The process in which a calcium ion (Ca2+) is transported across a mitochondrial membrane, into or out of the mitochondrion.
Identifier: GO:0006851
Synonyms: mitochondrial calcium transport
Parent terms: is a calcium ion transmembrane transport
Child terms with annotated genes: calcium import into the mitochondrion (14); calcium export from the mitochondrion (4)
